Organism: Homo sapiens
Source: KEA3, ARCHS4.coexp library
Content: genes co-expressed with the kinase across public RNA-seq samples

Co-expressed genes (300):
ABCA4, ABCG4, ADAMTSL3, ADGB, AGBL2, AGO3, AHI1, AIPL1, AK7, AK9, AKAP10, AKR1B15, ALMS1, ANKRD33, ANKRD36, ANKRD45, ANO2, ARL5C, ARMC3, ARR3, AS3MT, BAZ2B, BORCS8, BORCS8-MEF2B, C2CD3,
CA5B, CABP4, CABP5, CACNA1F, CAPSL, CC2D2A, CCDC122, CCDC146, CCDC169, CCDC30, CCDC40, CCDC60, CDHR1, CEACAM22P, CEMP1, CEP112, CEP43, CFAP126, CFAP206, CFAP221, CFAP263, CFAP44, CFAP45, CFAP46, CFAP65,
CFAP69, CFAP70, CFAP74, CFAP91, CFAP92, CFL1P1, CIBAR2, CIMAP3, CLUL1, CNGA1, CNGB1, CNOT10, CPLX4, CRPPA, CRX, CTAGE16P, CTAGE3P, CYP46A1, DAAM1, DCDC1, DLEC1, DLG5, DNAAF1, DNAH2, DNAH3,
DNAH6, DNAH7, DNAH9, DNAI4, DNAI7, DNAJC24, DNAL1, DOCK7, DRC1, DRD4, EFCAB12, EFCAB6, EFHC1, EHMT1, ELOF1, ESRRB, EYS, FAM186A, FAM221A, FAM227A, FAM81B, FBXL2, FBXO48, FFAR4, FHAD1,
FRK, FRMPD1, FSD1L, FSIP2, GALR1, GIGYF2, GNAT1, GNB3, GNGT1, GOLGA2P5, GRK1, GRM6, GTF2IP20, GUCA1A, GUCA1B, GUCA1C, GUCY2D, GUCY2F, HCN1, HSPA4L, HYDIN, IFT38, IFT81, IGLV5-52, IMPG1,
IMPG2, INTU, IPO5P1, IQUB, IZUMO1, KATNAL2, KCNB1, KCNJ14, KCNV2, KIF27, KIF6, LAMTOR3P2, LINC02210, LMNTD1, LPCAT4, LRIT1, LRP2BP, LRRC36, LRRC49, LRRC71, LYRM7, MAGED4B, MAGI2, MAP3K19, MAPDA,
MCF2L2, MDS2, MEFV, MIPOL1, MLF1, MMS22L, MOK, MORN3, MPP4, MRPS17P1, MTFP1, MTPAP, MZT2A, NAIP, NEK5, NLRP12, NOC2LP1, NPHP1, NPVF, NRL, NWD1, NXNL2, NYAP2, ODAD2, ODF2L,
OPN1LW, OPN1MW, OPN1MW2, OTUD6A, OTX2, P2RY13, PAK1, PCBP3, PCDHGA6, PCNPP5, PDC, PDE6A, PDE6B, PDE6G, PDE6H, PLXNA2, PMS2P1, PNPLA7, PPP5D1P, PRCD, PRPH2, PTRH2, RAX2, RBP3, RC3H2,
RCVRN, RD3, RDH12, RDH8, REPS2, RGPD5, RGS22, RGS9BP, RHO, RIMS2, RLBP1, RNFT2, ROM1, RP1, RP1L1, RPAP2, RPL13P4, RPL7L1P1, RPL7P21, RPS27P27, RPS6KA5, RPSAP73, RS1, RSPH10B, RSPH10B2,
RSPH3, RSPH4A, RTBDN, SAG, SAMD7, SANBR, SAXO2, SLC1A7, SLC24A1, SLC24A4, SLC26A8, SMAD2, SNX27, SPAG17, SPAG6, SPATA6L, SPEF2, SPIRE2, SRRM1, STK33, STK36, TCF23, TCTN1, TCTN2, TEKT1,
TEKT2, TEX35, TEX9, TIAM2, TIGD1, TLCD3B, TLE4, TMEM212, TMEM231, TMEM232, TMEM67, TNRC6B, TOGARAM2, TRIM73, TSPAN19, TSSK4, TULP1, TULP4, TWIST1, UBN2, UNC119, UNC13C, UQCRHL, USH2A, USHBP1,
USP2, VNN3P, VSX2, VWA3A, VWA3B, XKR5, ZBBX, ZBTB14, ZBTB8B, ZC3H8, ZFC3H1, ZNF148, ZNF271P, ZNF273, ZNF286A, ZNF382, ZNF431, ZNF471, ZNF490, ZNF556, ZNF713, ZNF726, ZNF789, ZNF793, ZNF814

Kinase: MAK (male germ cell associated kinase)
